Gene list: PMC2810486__F1
Species: Homo sapiens
Database: Harmonizome dataset PFOCR Pathway Figure Associations 2024
Description: The Potential of p38 MAPK Inhibitors to Modulate Periodontal Infections. (Pathway Figure Optical Character Recognition, )
Study: PMC2810486
Link: https://pfocr.wikipathways.org/figures/PMC2810486__F1.html
Set type: pathway
Association: protein-pathway associations extracted from figures in published literature
Measurement: association by literature curation

Genes (8):
- IL16 (interleukin 16)
- IL6 (interleukin 6)
- MT-CO2 (mitochondrially encoded cytochrome c oxidase II)
- MYD88 (MYD88 innate immune signal transduction adaptor)
- TIRAP (TIR domain containing adaptor protein)
- TLR2 (toll like receptor 2)
- TLR4 (toll like receptor 4)
- TRAF3 (TNF receptor associated factor 3)
